Organism: Homo sapiens
Source: Enrichr library GeDiPNet 2023
Set type: genes associated with a disease
Resource: http://gedipnet.bicnirrh.res.in/

Genes (17):
C2CD3 CPLANE1 DDX59 FAM149B1 IFT57 INTU KIAA0753 KIF7 NEK1 OFD1 PDE6D SCLT1 TBC1D32 TCTN3 TMEM107 TMEM216 TMEM231

Gene set: Orofaciodigital Syndrome
